Relations of Homo sapiens NDUFA7 in curated interaction databases, through Pathway Commons

NDUFA7 interacts with ACAA1 (BioGRID) [PMID 22939629]; ACAD9 (BioGRID) [PMID 32877691]; ARMCX2 (BioGRID) [PMID 31536960]; ATP5F1B (BioGRID) [PMID 31536960]; ATP5PD (BioGRID) [PMID 31536960]; AUH (BioGRID) [PMID 32877691]; AURKAIP1 (IntAct/BioGRID) [PMID 29568061]; BCAP31 (BioGRID) [PMID 31536960]; BCAR1 (BioGRID) [PMID 33001583]; BSG (BioGRID) [PMID 34709727]; C15orf48 (BioGRID) [PMID 27499296]; C1QBP (BioGRID) [PMID 32877691]; C8orf82 (BioGRID) [PMID 32877691]; CAPZB (IntAct/BioGRID) [PMID 30021884]; CCDC90B (BioGRID) [PMID 32877691]; CDV3 (BioGRID) [PMID 22939629]; CHCHD1 (BioGRID) [PMID 32877691]; CLPP (BioGRID) [PMID 31056398, 32628020]; COX14 (IntAct/BioGRID) [PMID 29568061]; COX15 (BioGRID) [PMID 32877691]; COX6A1 (BioGRID) [PMID 31536960]; COX6B1 (BioGRID) [PMID 27499296]; CRELD1 (BioGRID) [PMID 33961781]; CS (BioGRID) [PMID 32877691]; CYB5A (BioGRID) [PMID 31536960].
NDUFA7 interacts with CYP2J2 (BioGRID) [PMID 33961781]; DDX28 (BioGRID) [PMID 32877691]; DNAJA3 (BioGRID) [PMID 33957083]; DNAJC15 (BioGRID) [PMID 33957083]; DNAJC19 (BioGRID) [PMID 33957083]; DNAJC30 (IntAct/BioGRID) [PMID 26186194, 28514442, 33961781]; ECI2 (BioGRID) [PMID 22939629]; ELAC2 (IntAct/HPRD) [PMID 16169070]; ENPP6 (IntAct/BioGRID) [PMID 26186194, 28514442]; ESR1 (IntAct/BioGRID) [PMID 31527615]; EXD2 (BioGRID) [PMID 32877691]; FASTKD2 (BioGRID) [PMID 32877691]; FASTKD3 (BioGRID) [PMID 32877691]; FASTKD5 (BioGRID) [PMID 32877691]; FHIP2B (IntAct) [PMID 34882091]; FOXA1 (BioGRID) [PMID 30572598]; FUT1 (IntAct/BioGRID) [PMID 28514442]; GATAD2B (BioGRID) [PMID 22939629]; GATD3 (BioGRID) [PMID 32877691]; GFM1 (BioGRID) [PMID 32877691]; GFM2 (BioGRID) [PMID 32877691]; GJA1 (BioGRID) [PMID 26186194]; GOLT1B (IntAct/BioGRID) [PMID 26496610]; GRSF1 (BioGRID) [PMID 29395067, 32877691]; HINT2 (BioGRID) [PMID 32877691].
NDUFA7 interacts with HNF4A (BIND) [PMID 14988562]; HSCB (IntAct/BioGRID) [PMID 28380382, 33957083]; HSPD1 (IntAct/BioGRID) [PMID 29568061]; INS (BioGRID) [PMID 32457219]; LMBR1L (BioGRID) [PMID 31073040]; LMO1 (IntAct/BioGRID) [PMID 32296183]; LONP1 (BioGRID) [PMID 32877691]; LRPPRC (BioGRID) [PMID 32877691]; MCU (BioGRID) [PMID 32877691]; MCUB (BioGRID) [PMID 32877691]; MCUR1 (BioGRID) [PMID 32877691]; MDFI (IntAct/BioGRID) [PMID 19060904]; MDH2 (BioGRID) [PMID 32877691]; METTL15 (BioGRID) [PMID 32877691]; METTL17 (BioGRID) [PMID 32877691]; MGST3 (IntAct) [PMID 29568061]; MMGT1 (IntAct/BioGRID) [PMID 26496610]; MPLKIP (BioGRID) [PMID 22939629]; MRM1 (BioGRID) [PMID 29568061]; MRPL11 (BioGRID) [PMID 32877691]; MRPL14 (BioGRID) [PMID 22939629]; MRPL58 (BioGRID) [PMID 32877691]; MRPS12 (BioGRID) [PMID 32877691]; MRPS26 (BioGRID) [PMID 32877691]; MRPS28 (BioGRID) [PMID 22939629].
NDUFA7 interacts with MRRF (BioGRID) [PMID 22939629, 32877691]; MT-ND1 (IntAct/BioGRID) [PMID 19688755, 33961781]; MT-ND2 (BioGRID) [PMID 33961781]; MT-ND4 (IntAct/BioGRID) [PMID 19688755, 33961781]; MT-ND5 (BioGRID) [PMID 33961781]; MTERF3 (BioGRID) [PMID 32877691]; MTG2 (BioGRID) [PMID 32877691]; MTIF2 (BioGRID) [PMID 32877691]; MTIF3 (BioGRID) [PMID 32877691]; MTNAP1 (BioGRID) [PMID 32877691]; MTRES1 (BioGRID) [PMID 32877691]; MTRF1 (BioGRID) [PMID 32877691]; MTRF1L (BioGRID) [PMID 32877691]; MTRFR (BioGRID) [PMID 32877691]; NABP2 (BioGRID) [PMID 22939629]; NDUFA1 (BioGRID) [PMID 33961781]; NDUFA10 (IntAct/BioGRID) [PMID 19688755, 33961781]; NDUFA11 (IntAct) [PMID 19688755]; NDUFA12 (IntAct/BioGRID) [PMID 19688755, 24344204, 33961781]; NDUFA13 (IntAct/BioGRID) [PMID 19688755, 28514442, 33961781]; NDUFA2 (IntAct/BioGRID) [PMID 19688755, 33961781]; NDUFA3 (BioGRID) [PMID 33961781]; NDUFA4 (IntAct/BioGRID) [PMID 19688755, 27499296]; NDUFA5 (IntAct/BioGRID) [PMID 19688755, 30021884]; NDUFA6 (IntAct/BioGRID) [PMID 12611891, 19688755, 33961781].
NDUFA7 interacts with NDUFA8 (IntAct/BioGRID) [PMID 19688755, 26186194, 28514442, 33961781]; NDUFA9 (IntAct/BioGRID) [PMID 19688755, 24344204, 33961781]; NDUFAB1 (BioGRID) [PMID 33961781]; NDUFAF2 (BioGRID) [PMID 33961781]; NDUFB1 (BioGRID) [PMID 33961781]; NDUFB10 (IntAct/BioGRID) [PMID 19688755, 31536960, 33961781]; NDUFB11 (IntAct/BioGRID) [PMID 19688755, 28514442, 33961781]; NDUFB2 (BioGRID) [PMID 33961781]; NDUFB3 (IntAct/BioGRID) [PMID 19688755, 33961781]; NDUFB4 (BioGRID) [PMID 33961781]; NDUFB5 (IntAct/BioGRID) [PMID 19688755, 33961781]; NDUFB6 (BioGRID) [PMID 33961781]; NDUFB7 (IntAct/BioGRID) [PMID 19688755, 33961781]; NDUFB8 (IntAct/BioGRID) [PMID 19688755, 33961781]; NDUFB9 (IntAct/BioGRID) [PMID 19688755, 31536960, 33961781]; NDUFC2 (IntAct/BioGRID) [PMID 19688755, 33961781]; NDUFS1 (IntAct/BioGRID) [PMID 19688755, 33961781]; NDUFS2 (IntAct/BioGRID) [PMID 19688755, 33961781]; NDUFS3 (IntAct/BioGRID) [PMID 19688755, 24344204, 26186194, 27499296, 28514442, 33961781]; NDUFS4 (IntAct/BioGRID) [PMID 19688755, 24344204, 33961781]; NDUFS5 (IntAct/BioGRID) [PMID 19688755, 24344204, 33961781]; NDUFS6 (IntAct/BioGRID) [PMID 19688755, 24344204, 28514442, 31536960, 33961781]; NDUFS7 (IntAct/BioGRID) [PMID 19688755, 28514442, 33961781]; NDUFS8 (IntAct/BioGRID) [PMID 19688755, 33961781]; NDUFV1 (IntAct/BioGRID) [PMID 19688755, 33961781].
NDUFA7 interacts with NDUFV2 (IntAct/BioGRID) [PMID 19688755, 33961781]; NDUFV3 (IntAct/BioGRID) [PMID 19688755, 33961781]; NGRN (BioGRID) [PMID 32877691]; NRP1 (BioGRID) [PMID 34709727]; NUP214 (BioGRID) [PMID 22939629]; OLA1 (BioGRID) [PMID 22939629]; OTC (BioGRID) [PMID 32877691]; PCLAF (BioGRID) [PMID 22939629]; PDK1 (IntAct/BioGRID) [PMID 29568061]; PDLIM5 (BioGRID) [PMID 22939629]; PDLIM7 (BioGRID) [PMID 22939629]; PIN1 (BioGRID) [PMID 22939629]; PIN4 (BioGRID) [PMID 22939629]; PLEKHA4 (BioGRID) [PMID 31091453]; PMPCA (BioGRID) [PMID 32877691]; PMPCB (BioGRID) [PMID 32877691]; PPM1B (BioGRID) [PMID 37506885]; PQBP1 (BioGRID) [PMID 22939629]; PRKAB1 (IntAct/BioGRID/HPRD) [PMID 16169070]; PRKN (BioGRID) [PMID 35256949]; QKI (BioGRID) [PMID 22939629]; RAB5C (IntAct/BioGRID) [PMID 26496610]; RAB7A (IntAct/BioGRID) [PMID 26496610]; RAB8A (BioGRID) [PMID 22939629]; RANGAP1 (BioGRID) [PMID 22939629].
NDUFA7 interacts with RBM27 (BioGRID) [PMID 22939629]; RBMS1 (BioGRID) [PMID 22939629]; RFX5 (BioGRID) [PMID 22939629]; RHOG (BioGRID) [PMID 31871319]; RIDA (BioGRID) [PMID 22939629]; RPL38 (BioGRID) [PMID 22939629]; RPS10P5 (BioGRID) [PMID 22939629]; RPS28 (BioGRID) [PMID 22939629]; RPUSD3 (BioGRID) [PMID 32877691]; RPUSD4 (BioGRID) [PMID 32877691]; RRBP1 (BioGRID) [PMID 22939629]; RTP2 (IntAct/BioGRID) [PMID 32296183]; SAYSD1 (BioGRID) [PMID 33961781]; SBDS (BioGRID) [PMID 22939629]; SCO1 (IntAct/BioGRID) [PMID 29568061]; SCO2 (BioGRID) [PMID 22939629]; SCP2 (BioGRID) [PMID 22939629]; SLC25A24 (BioGRID) [PMID 31536960]; SLC25A51 (BioGRID) [PMID 32877691]; SLIRP (BioGRID) [PMID 32877691]; SNRPC (BioGRID) [PMID 22939629]; SNX3 (BioGRID) [PMID 22939629]; SRRM2 (BioGRID) [PMID 22939629]; SSBP1 (BioGRID) [PMID 32877691]; SSMEM1 (IntAct/BioGRID) [PMID 28514442, 33961781].
NDUFA7 interacts with STARD9 (IntAct/HPRD) [PMID 16169070]; STX7 (BioGRID) [PMID 22939629]; SUGP1 (BioGRID) [PMID 22939629]; SURF1 (BioGRID) [PMID 32877691]; TACO1 (BioGRID) [PMID 32877691]; TAGLN (BioGRID) [PMID 22939629]; TBL2 (BioGRID) [PMID 22939629]; TBRG4 (BioGRID) [PMID 32877691]; TEFM (BioGRID) [PMID 32877691]; TFAM (BioGRID) [PMID 32877691]; TIMM44 (BioGRID) [PMID 22939629]; TMEM70 (BioGRID) [PMID 32877691]; TMX2 (IntAct/BioGRID) [PMID 26186194, 28514442, 33961781]; TOMM40 (BioGRID) [PMID 22939629]; TPX2 (BioGRID) [PMID 22939629]; TRMT61B (IntAct/BioGRID) [PMID 29568061]; TRUB2 (BioGRID) [PMID 32877691]; TSFM (BioGRID) [PMID 32877691]; TTPA (IntAct/BioGRID) [PMID 32296183]; TUFM (BioGRID) [PMID 32877691]; UBE2I (BioGRID) [PMID 22939629]; UBE2L3 (BioGRID) [PMID 22939629]; UBE4B (BioGRID) [PMID 22939629]; UBL4A (BioGRID) [PMID 22939629]; UPF2 (BioGRID) [PMID 15231747].
NDUFA7 interacts with USP11 (BioGRID) [PMID 36490346]; VAPA (IntAct/BioGRID) [PMID 26496610]; VAPB (IntAct/BioGRID) [PMID 26186194, 28514442, 33961781]; VDAC3 (BioGRID) [PMID 22939629]; VWA8 (BioGRID) [PMID 32877691]; ZC3H11A (BioGRID) [PMID 22939629]; ZRANB1 (BioGRID) [PMID 35944360].
NDUFA7 is affected by FAD (IntAct) [PMID 14681455, 16756485, 16828051, 24344204, 30030361]; FMN(3-) (IntAct) [PMID 14681455, 16756485, 16828051, 24344204, 30030361]; Fe2S2 iron-sulfur cluster (IntAct) [PMID 14681455, 16756485, 16828051, 24344204, 30030361]; Fe4S4 iron-sulfur cluster (IntAct) [PMID 14681455, 16756485, 16828051, 24344204, 30030361]; iron-sulfur cluster (IntAct) [PMID 14681455, 16756485, 16828051, 24344204, 30030361].
NDUFA7 is in a complex with MT-ND1 (IntAct/CORUM) [PMID 12611891, 14681455, 16756485, 16828051, 24344204, 30030361]; MT-ND2 (IntAct/CORUM) [PMID 12611891, 14681455, 16756485, 16828051, 24344204, 30030361]; MT-ND3 (IntAct/CORUM) [PMID 12611891, 14681455, 16756485, 16828051, 24344204, 30030361]; MT-ND4 (IntAct) [PMID 14681455, 16756485, 16828051, 24344204, 30030361]; MT-ND4L (IntAct/CORUM) [PMID 12611891, 14681455, 16756485, 16828051, 24344204, 30030361]; MT-ND5 (IntAct/CORUM) [PMID 12611891, 14681455, 16756485, 16828051, 24344204, 30030361]; MT-ND6 (IntAct/CORUM) [PMID 12611891, 14681455, 16756485, 16828051, 24344204, 30030361]; NDUFA1 (IntAct/CORUM) [PMID 12611891, 14681455, 16756485, 16828051, 24344204, 30030361]; NDUFA10 (IntAct/CORUM) [PMID 12611891, 14681455, 16756485, 16828051, 24344204, 30030361]; NDUFA11 (IntAct/CORUM) [PMID 12611891, 14681455, 15317750, 16756485, 16828051, 24344204 and 1 more]; NDUFA12 (IntAct/CORUM) [PMID 12611891, 14681455, 15317750, 16756485, 16828051, 24344204 and 1 more]; NDUFA13 (IntAct/CORUM) [PMID 12611891, 14681455, 15317750, 16756485, 16828051, 24344204 and 1 more]; NDUFA2 (IntAct/CORUM) [PMID 12611891, 14681455, 15317750, 16756485, 16828051, 24344204 and 1 more]; NDUFA3 (IntAct/CORUM) [PMID 12611891, 14681455, 16756485, 16828051, 24344204, 30030361]; NDUFA4 (CORUM) [PMID 12611891]; NDUFA5 (IntAct/CORUM) [PMID 12611891, 14681455, 15317750, 16756485, 16828051, 24344204 and 1 more]; NDUFA6 (IntAct/CORUM) [PMID 12611891, 14681455, 16756485, 16828051, 24344204, 30030361]; NDUFA8 (IntAct/CORUM) [PMID 12611891, 14681455, 16756485, 16828051, 24344204, 30030361]; NDUFA9 (IntAct/CORUM) [PMID 12611891, 14681455, 16756485, 16828051, 24344204, 30030361]; NDUFAB1 (IntAct/CORUM) [PMID 12611891, 14681455, 16756485, 16828051, 24344204, 30030361]; NDUFB1 (IntAct/CORUM) [PMID 12611891, 14681455, 16756485, 16828051, 24344204, 30030361]; NDUFB10 (IntAct/CORUM) [PMID 12611891, 14681455, 16756485, 16828051, 24344204, 30030361]; NDUFB11 (IntAct/CORUM) [PMID 12611891, 14681455, 16756485, 16828051, 24344204, 30030361]; NDUFB2 (IntAct/CORUM) [PMID 12611891, 14681455, 16756485, 16828051, 24344204, 30030361]; NDUFB3 (IntAct/CORUM) [PMID 12611891, 14681455, 16756485, 16828051, 24344204, 30030361].
NDUFA7 is in a complex with NDUFB4 (IntAct/CORUM) [PMID 12611891, 14681455, 16756485, 16828051, 24344204, 30030361]; NDUFB5 (IntAct/CORUM) [PMID 12611891, 14681455, 16756485, 16828051, 24344204, 30030361]; NDUFB6 (IntAct/CORUM) [PMID 12611891, 14681455, 16756485, 16828051, 24344204, 30030361]; NDUFB7 (IntAct/CORUM) [PMID 12611891, 14681455, 16756485, 16828051, 24344204, 30030361]; NDUFB8 (IntAct/CORUM) [PMID 12611891, 14681455, 16756485, 16828051, 24344204, 30030361]; NDUFB9 (IntAct/CORUM) [PMID 12611891, 14681455, 16756485, 16828051, 24344204, 30030361]; NDUFC1 (IntAct/CORUM) [PMID 12611891, 14681455, 16756485, 16828051, 24344204, 30030361]; NDUFC2 (IntAct/CORUM) [PMID 12611891, 14681455, 16756485, 16828051, 24344204, 30030361]; NDUFS1 (IntAct/CORUM) [PMID 12611891, 14681455, 15317750, 16756485, 16828051, 24344204 and 1 more]; NDUFS2 (IntAct/CORUM) [PMID 12611891, 14681455, 15317750, 16756485, 16828051, 24344204 and 1 more]; NDUFS3 (IntAct/CORUM) [PMID 12611891, 14681455, 15317750, 16756485, 16828051, 24344204 and 1 more]; NDUFS4 (IntAct/CORUM) [PMID 12611891, 14681455, 15317750, 16756485, 16828051, 24344204 and 1 more]; NDUFS5 (IntAct/CORUM) [PMID 12611891, 14681455, 16756485, 16828051, 24344204, 30030361]; NDUFS6 (IntAct/CORUM) [PMID 12611891, 14681455, 15317750, 16756485, 16828051, 24344204 and 1 more]; NDUFS7 (IntAct/CORUM) [PMID 12611891, 14681455, 15317750, 16756485, 16828051, 24344204 and 1 more]; NDUFS8 (IntAct/CORUM) [PMID 12611891, 14681455, 15317750, 16756485, 16828051, 24344204 and 1 more]; NDUFV1 (IntAct/CORUM) [PMID 12611891, 14681455, 15317750, 16756485, 16828051, 24344204 and 1 more]; NDUFV2 (IntAct/CORUM) [PMID 12611891, 14681455, 15317750, 16756485, 16828051, 24344204 and 1 more]; NDUFV3 (IntAct/CORUM) [PMID 12611891, 14681455, 15317750, 16756485, 16828051, 24344204 and 1 more].